# U4/U6 x U5 tri-snRNP complex

Organism: Rattus norvegicus
Source: Gene Ontology annotations
Aspect: cellular component
Evidence codes: IBA biological aspect of ancestor; IEA electronic annotation; ISO sequence orthology; ISS sequence or structural similarity

A ribonucleoprotein complex that is formed by the association of the U4/U6 and U5 snRNPs.

Genes annotated directly (12):
- Sart1 (spliceosome associated factor 1, recruiter of U4/U6.U5 tri-snRNP): part of, IEA; IBA; ISO
- Eftud2 (elongation factor Tu GTP binding domain containing 2): part of, IBA; IEA; ISO
- Snu13 (small nuclear ribonucleoprotein 13): part of, ISS; IBA; ISO
- Snrpd2 (small nuclear ribonucleoprotein D2 polypeptide): part of, IBA; ISO
- Prpf6 (pre-mRNA processing factor 6): part of, IBA; ISO
- Lsm3 (LSM3 homolog, U6 small nuclear RNA and mRNA degradation associated): part of, IBA; IEA; ISO
- Snu13l1 (small nuclear ribonucleoprotein 13 like 1): part of, IBA; IEA
- Snrpb (small nuclear ribonucleoprotein polypeptides B and B1): part of, ISS; IBA; IEA; ISO
- Txnl4b (thioredoxin-like 4B): part of, IEA; IBA
- Prpf4 (pre-mRNA splicing tri-snRNP complex factor PRPF4): part of, IBA; IEA; ISO
- ENSRNOG00000063412: part of, IBA; IEA
- LOC120098617 (small nuclear ribonucleoprotein E-like): part of, IBA; IEA

Genes annotated directly: part of, IEA; ISO (18):
Ddx23, Lsm2, Lsm4, Lsm7, Lsm8, Naa12, Ppih, Prpf3, Prpf31, Prpf8, Rbm42, Snrnp200, Snrnp40, Snrpe, Snrpepl2, Snrpf, Txnl4a, Usp39

Genes annotated directly: part of, ISO (6):
Lsm5, Snrnp27, Snrpd1, Snrpd3, Snrpg, Snrpgl1

Genes annotated directly: part of, IEA (671):
Linc00176 LOC120093276 LOC120093277 LOC120093279 LOC120093280 LOC120093281 LOC120093282 LOC120093283 LOC120093284 LOC120093285 LOC120093287 LOC120093288 LOC120093289 LOC120093290 LOC120093292 LOC120093293 LOC120093294 LOC120093295 LOC120093296 LOC120093298 LOC120093299 LOC120093300 LOC120093303 LOC120093304 LOC120093305
LOC120093306 LOC120093307 LOC120093308 LOC120093311 LOC120093312 LOC120093314 LOC120093315 LOC120093498 LOC120093500 LOC120093502 LOC120093510 LOC120093897 LOC120093899 LOC120093900 LOC120093901 LOC120093902 LOC120093903 LOC120093904 LOC120093905 LOC120093906 LOC120093907 LOC120093908 LOC120093909 LOC120093910 LOC120093911
LOC120093913 LOC120093916 LOC120093917 LOC120093918 LOC120093921 LOC120093922 LOC120093923 LOC120093924 LOC120093927 LOC120093928 LOC120094042 LOC120094045 LOC120094049 LOC120094050 LOC120094051 LOC120094052 LOC120094053 LOC120094054 LOC120094055 LOC120094056 LOC120094401 LOC120094402 LOC120094404 LOC120094405 LOC120094407
LOC120094408 LOC120094409 LOC120094410 LOC120094411 LOC120094412 LOC120094415 LOC120094417 LOC120094420 LOC120094421 LOC120094423 LOC120094424 LOC120094539 LOC120094544 LOC120094553 LOC120094554 LOC120094555 LOC120094556 LOC120094557 LOC120094558 LOC120094559 LOC120094560 LOC120094562 LOC120094859 LOC120094860 LOC120094861
LOC120094862 LOC120094863 LOC120094864 LOC120094866 LOC120094867 LOC120094869 LOC120094870 LOC120094872 LOC120094965 LOC120094972 LOC120094973 LOC120094974 LOC120094975 LOC120094976 LOC120094977 LOC120094978 LOC120094979 LOC120094980 LOC120094981 LOC120094982 LOC120094983 LOC120094984 LOC120094985 LOC120094986 LOC120095349
LOC120095351 LOC120095353 LOC120095354 LOC120095357 LOC120095358 LOC120095359 LOC120095360 LOC120095361 LOC120095362 LOC120095363 LOC120095364 LOC120095365 LOC120095366 LOC120095367 LOC120095368 LOC120095369 LOC120095371 LOC120095372 LOC120095373 LOC120095375 LOC120095376 LOC120095378 LOC120095499 LOC120095500 LOC120095501
LOC120095502 LOC120095503 LOC120095504 LOC120095505 LOC120095506 LOC120095507 LOC120095709 LOC120095710 LOC120095711 LOC120095713 LOC120095714 LOC120095715 LOC120095716 LOC120095717 LOC120095799 LOC120095806 LOC120095807 LOC120095808 LOC120095809 LOC120095810 LOC120095811 LOC120095812 LOC120095813 LOC120095814 LOC120095815
LOC120095816 LOC120095817 LOC120095818 LOC120095819 LOC120095820 LOC120096084 LOC120096086 LOC120096092 LOC120096093 LOC120096094 LOC120096095 LOC120096097 LOC120096099 LOC120096101 LOC120096102 LOC120096368 LOC120096369 LOC120096437 LOC120096440 LOC120096441 LOC120096443 LOC120096444 LOC120096445 LOC120096446 LOC120096447
LOC120096448 LOC120096449 LOC120096450 LOC120096451 LOC120096452 LOC120096453 LOC120096454 LOC120096455 LOC120096456 LOC120096457 LOC120096463 LOC120096464 LOC120096465 LOC120096466 LOC120096738 LOC120096739 LOC120096740 LOC120096741 LOC120096742 LOC120096743 LOC120096744 LOC120096745 LOC120096746 LOC120096747 LOC120096748
LOC120096749 LOC120096750 LOC120096751 LOC120096752 LOC120096754 LOC120096755 LOC120096756 LOC120096757 LOC120096758 LOC120096759 LOC120096760 LOC120096762 LOC120096855 LOC120096869 LOC120096870 LOC120096871 LOC120096872 LOC120096873 LOC120096874 LOC120096875 LOC120097193 LOC120097198 LOC120097200 LOC120097201 LOC120097203
LOC120097204 LOC120097288 LOC120097295 LOC120097296 LOC120097297 LOC120097298 LOC120097299 LOC120097300 LOC120097301 LOC120097303 LOC120097304 LOC120097305 LOC120097306 LOC120097307 LOC120097308 LOC120097309 LOC120097310 LOC120097311 LOC120097314 LOC120097315 LOC120097316 LOC120097318 LOC120097634 LOC120097640 LOC120097642
LOC120097645 LOC120097646 LOC120097647 LOC120097648 LOC120097649 LOC120097650 LOC120097651 LOC120097652 LOC120097653 LOC120097655 LOC120097656 LOC120097657 LOC120097658 LOC120097659 LOC120097660 LOC120097662 LOC120097663 LOC120097664 LOC120098027 LOC120098028 LOC120098035 LOC120098036 LOC120098037 LOC120098038 LOC120098039
LOC120098040 LOC120098042 LOC120098043 LOC120098044 LOC120098045 LOC120098046 LOC120098047 LOC120098048 LOC120098049 LOC120098050 LOC120098051 LOC120098054 LOC120098056 LOC120098057 LOC120098423 LOC120098427 LOC120098428 LOC120098429 LOC120098430 LOC120098431 LOC120098432 LOC120098433 LOC120098434 LOC120098435 LOC120098436
LOC120098437 LOC120098438 LOC120098441 LOC120098442 LOC120098444 LOC120098446 LOC120098447 LOC120098448 LOC120098667 LOC120098669 LOC120098670 LOC120098742 LOC120098743 LOC120098745 LOC120098747 LOC120098749 LOC120098750 LOC120098751 LOC120098752 LOC120098753 LOC120099040 LOC120099041 LOC120099042 LOC120099043 LOC120099044
LOC120099045 LOC120099046 LOC120099047 LOC120099048 LOC120099051 LOC120099054 LOC120099390 LOC120099391 LOC120099392 LOC120099393 LOC120099394 LOC120099395 LOC120099397 LOC120099398 LOC120099399 LOC120099400 LOC120099402 LOC120099403 LOC120099404 LOC120099405 LOC120099406 LOC120099407 LOC120099409 LOC120099410 LOC120099411
LOC120099412 LOC120099413 LOC120099414 LOC120099415 LOC120099418 LOC120099419 LOC120099420 LOC120099422 LOC120099423 LOC120099424 LOC120099426 LOC120099428 LOC120099429 LOC120099430 LOC120099431 LOC120099547 LOC120099555 LOC120099556 LOC120099557 LOC120099558 LOC120099559 LOC120099560 LOC120099618 LOC120099619 LOC120100112
LOC120100123 LOC120100124 LOC120100125 LOC120100126 LOC120100127 LOC120100128 LOC120100129 LOC120100134 LOC120100137 LOC120100140 LOC120100142 LOC120100143 LOC120100145 LOC120100146 LOC120100148 LOC120100150 LOC120100151 LOC120100152 LOC120100153 LOC120100154 LOC120100155 LOC120100158 LOC120100161 LOC120100164 LOC120100165
LOC120100168 LOC120100169 LOC120100171 LOC120100172 LOC120100175 LOC120100182 LOC120100194 LOC120100195 LOC120100199 LOC120100498 LOC120101125 LOC120101127 LOC120101144 LOC120101145 LOC120101146 LOC120101147 LOC120101148 LOC120101149 LOC120101150 LOC120101151 LOC120101154 LOC120101155 LOC120101157 LOC120101158 LOC120101159
LOC120101160 LOC120101161 LOC120101162 LOC120101163 LOC120101165 LOC120101166 LOC120101167 LOC120101168 LOC120101170 LOC120101171 LOC120101172 LOC120101176 LOC120101181 LOC120101182 LOC120101183 LOC120101188 LOC120101192 LOC120101201 LOC120101204 LOC120101205 LOC120101206 LOC120101207 LOC120101208 LOC120101209 LOC120101933
LOC120101934 LOC120101936 LOC120101941 LOC120101945 LOC120101948 LOC120101949 LOC120101950 LOC120101953 LOC120101955 LOC120101961 LOC120101962 LOC120101966 LOC120101970 LOC120101973 LOC120101977 LOC120102121 LOC120102126 LOC120102131 LOC120102132 LOC120102133 LOC120102134 LOC120102561 LOC120102563 LOC120102564 LOC120102565
LOC120102568 LOC120102571 LOC120102572 LOC120102573 LOC120102574 LOC120102575 LOC120102576 LOC120102579 LOC120102581 LOC120102583 LOC120102584 LOC120102585 LOC120102586 LOC120102587 LOC120102589 LOC120102590 LOC120102592 LOC120102593 LOC120102594 LOC120102595 LOC120102598 LOC120102600 LOC120102605 LOC120102774 LOC120103186
LOC120103187 LOC120103188 LOC120103189 LOC120103190 LOC120103192 LOC120103193 LOC120103194 LOC120103195 LOC120103197 LOC120103198 LOC120103199 LOC120103200 LOC120103201 LOC120103203 LOC120103204 LOC120103205 LOC120103206 LOC120103207 LOC120103209 LOC120103211 LOC120103214 LOC120103217 LOC120103219 LOC120103221 LOC120103222
LOC120103223 LOC120103227 LOC120103228 LOC120103229 LOC120103232 LOC120103233 LOC120103369 LOC120103370 LOC120103371 LOC120103373 LOC120103377 LOC120103378 LOC120103384 LOC120103385 LOC120103386 LOC120103388 Rnu4-1 Rnu4-2 Rnu5a1 Rnu5b1 Rnu5e5 Rnu5f1l1 Rnu6-1001 Rnu6-1015 Rnu6-107
Rnu6-1089 Rnu6-1136 Rnu6-1158 Rnu6-1168 Rnu6-1195 Rnu6-1205 Rnu6-1267 Rnu6-1286 Rnu6-1303 Rnu6-131 Rnu6-136 Rnu6-173 Rnu6-181 Rnu6-198 Rnu6-210 Rnu6-212 Rnu6-22 Rnu6-233 Rnu6-249 Rnu6-259 Rnu6-26 Rnu6-260 Rnu6-278 Rnu6-28 Rnu6-317
Rnu6-318 Rnu6-321 Rnu6-33 Rnu6-383 Rnu6-395 Rnu6-433 Rnu6-434 Rnu6-446 Rnu6-45 Rnu6-48 Rnu6-480 Rnu6-482 Rnu6-492 Rnu6-503 Rnu6-524 Rnu6-525 Rnu6-543 Rnu6-546 Rnu6-561 Rnu6-571 Rnu6-572 Rnu6-588 Rnu6-592 Rnu6-604 Rnu6-613
Rnu6-630 Rnu6-632 Rnu6-641 Rnu6-65 Rnu6-651 Rnu6-67 Rnu6-672 Rnu6-698 Rnu6-722 Rnu6-738 Rnu6-75 Rnu6-760 Rnu6-767 Rnu6-783 Rnu6-799 Rnu6-8 Rnu6-806 Rnu6-81 Rnu6-826 Rnu6-841 Rnu6-856 Rnu6-884 Rnu6-886 Rnu6-891 Rnu6-899
Rnu6-909 Rnu6-936 Rnu6-946 Rnu6-95 Rnu6-959 Rnu6-968 Rnu6-982 Rnu6-985 Rnu6-993 Rnu6-999 U4 U6l1 U6l10 U6l11 U6l12 U6l3 U6l4 U6l5 U6l6 U6l8 U6l9

Genes annotated directly: part of, IBA (5):
Lsm5l1, Lsm6, Lsm6l1, Prpf18, Snrpn

Shown not to apply (2):
- Cd2bp2 (Cd2 (cytoplasmic tail) binding protein 2): part of, ISO
- Sart3 (spliceosome associated factor 3, U4/U6 recycling protein): located in, ISO

Identifier: GO:0046540
Synonyms: U4/U6.U5 snRNP complex
Parent terms: is a spliceosomal tri-snRNP complex
